Organism: Homo sapiens
Source: CellMarker 2.0
Tissue: Intestine
Condition: normal

Marker genes (1):
- VIM (vimentin): experiment (PMID 31744909)

Cell type: Mesenchymal cell, Intestine
Cell Ontology: CL:0008019
Papers: Genomic and transcriptomic profiling of carcinogenesis in patients with familial adenomatous polyposis. Gut 2019 (PMID 31744909)
